GO term: rhythmic synaptic transmission
Species: Drosophila melanogaster
Database: Gene Ontology annotations
Description: Any process involved in the generation of rhythmic, synchronous synaptic inputs in a neural circuit.
Identifier: GO:0060024
Parent terms: is a modulation of chemical synaptic transmission
Child terms with annotated genes: rhythmic excitation (1)
Aspect: biological process
Evidence codes: IDA direct assay

Genes annotated directly (1):
- Syt1 (Synaptotagmin 1): involved in, IDA PMID:22279210

Further genes annotated to more specific terms (1):
GluRIID
